mmu-miR-147
Mus musculus, Enrichr library TargetScan microRNA 2017

Set type: predicted targets of a microRNA
Resource: http://www.targetscan.org/

Genes (385):
Acbd4, Actr8, Adam22, Adarb2, ADSS, Aebp2, Agpat3, Ajap1, Ak2, Akt1s1, Alg13, Ammecr1, Amph, Ank, Ankrd12, Ano10, Ano5, Ap1s2, Ap3m1, Aqp4, Aqp5, Arhgap32, Arhgap40, Arhgef10, Arhgef11,
Arl2bp, Armc1, Asb1, Atp1a2, Atp1b4, Atp2c2, Atpsckmt, Atxn1, Atxn7l1, B4galt5, Babam2, Bag4, Bcat1, Bdnf, Best3, Bicd2, Bid, Bmpr2, Bsn, Btg2, C10ORF55, C10ORF76, C11ORF87, C17ORF107, C2ORF82,
C5ar2, C5ORF24, C6ORF132, C6ORF136, Camk2n2, Cand1, Ccdc106, Ccdc181, Ccnd2, Cd44, Cdk14, Cdk6, Cds2, Cep63, Cerk, Cfap44, Chd5, Cilk1, Clasp1, Cmip, Cog4, Commd9, Coxfa4, Cpeb2, Cped1,
Cpped1, Crcp, Creg2, Ctdspl, Cul5, Cux1, Cyp24a1, Cyp2s1, Cyria, D130043K22Rik, D630045J12Rik, Dbx2, Dclk1, Ddx24, Dedd2, Dip2a, Dip2b, Diras2, Dnajb12, Dnajb5, Dnm3, Dpy19l3, Dscaml1, Dtna, Duox2,
E2f7, Efhc2, Eif4g3, Elavl3, Enc1, Ercc4, Ereg, Fam13a, Fam222a, Fbn1, Fbxl20, Fgf1, Fgf5, Fgl2, Flt4, Foxa1, Foxl1, Foxp1, Frmpd2, Frzb, Fut4, Rufy3, Gabarapl1, Galnt2, Gbp7,
Gcnt2, Gjc1, Gjd3, Gnb1, Gosr1, Gpd2, Gpn3, Gprin1, Grb7, Grk3, Gse1, Gxylt1, Hapln4, Hdhd5, Hectd1, Hhat, Hhip, Hif3a, Hipk2, HLA-DOA, Hnrnpab, Hoxa1, Hoxa3, Hoxa9, Hs2st1,
Hsf2bp, Htr7, Hus1, Hycc1, Icmt, Idh3a, Iffo1, Iffo2, Igf1r, Igfbp5, Itga10, Iyd, Jmjd6, Katnip, Kcmf1, Kcna1, Kcnma1, Kcnq4, Kcnq5, Kctd1, Kdm2a, Klhl28, Kmt2a, Kmt2d, Kmt5b,
Kpna4, Kpna6, Krt74, Lamb2, Lamc1, Lcor, Ldlrad4, Letmd1, Lmx1b, Lrrc49, Lrrc8a, Lrrc8b, Lyn, Mab21l2, Mab21l3, Marchf3, Mbd2, Mbtps2, Mdfi, Mef2a, Mgrn1, Mid1ip1, Mmaa, Mprip, Mre11a,
Mro, Mrpl35, Mtmr6, Mtss1, Mul1, Myo1e, Myo3a, Myo5a, Myorg, Nacc2, Ncor2, Nek9, Nin, Nipa2, Nkd1, Nkx2-3, Nnat, Npas3, Nphp4, Nrip1, Ntn1, Ntrk2, Olig2, Ormdl1, Otud5,
Pafah2, Pard3b, Parm1, Pax9, PBOV1, Pcdh15, Pde10a, Pde11a, Pde4a, Pde4d, Pde6a, Pdia3, Pdk3, Pdx1, Pdzd2, Pgam2, Pggt1b, Pgm2l1, Phc3, Phf24, Pigv, Pim1, Pitx1, Plpp5, Poldip3,
Polr3b, Polr3d, Ppil2, Ppp1r17, Prcd, Prdm16, Prelp, Prkch, Prkn, Prtg, Psen1, Psmc2, Psmd9, Ptgr3, Ptpn11, Ptpn21, Ptpn7, Ptprr, Pyy, Rab33b, Rapgef3, Rassf3, Rbak, Rbms3, Rexo1,
Rhobtb1, Rhobtb2, Rimkla, Rims4, Rnf222, Rptor, Rspo4, Rtkn2, Rtl5, Samd5, Scly, Sdk2, Sec22c, Sestd1, Sgpp1, Sh2d5, Sh3tc2, Sik2, Sim2, Slc10a7, Slc25a26, Slc25a53, Slc29a3, Slc29a4, Slc36a1,
Slc46a1, Slc5a8, Slc60a1, Slco2a1, Smim3, Smurf1, Snd1, Sned1, Snn, Snx21, Spen, Spry1, Sptssb, Srebf1, Ssr1, Stat6, Stradb, Stx1b, Stx4a, Styx, Svep1, Swap70, Syngap1, Synj1, Synpo,
Tacc1, Taco1, Tbc1d20, Tbc1d2b, Tbc1d30, Tbc1d5, Tead1, Tet3, Tgfb2, Tgfbr3, Tlr5, Tlx3, Tmem117, Tmem121, Tmem151a, Tmem215, Tmem50b, Tmprss11d, Tnik, Tnni1, Tph2, Trib1, Trim9, Tspan3, Tspoap1,
Tspyl4, Ttc1, Ttyh3, Txnrd1, Ube2ql1, Ube2v2, Ubr2, Ubxn10, Ucn, Usp10, Usp45, Vgll4, Vipr1, Wdhd1, Wdr41, Xrn1, Xylt1, Yipf6, Zbtb42, Zc3h12a, Zeb2, Zfhx4, Zfp112, Zfp148, Zfp182,
Zfp217, Zfp36l1, Zfp462, Zmiz1, Zmynd10, ZNF275, ZNF282, ZNF747, Zwilch, Zzef1
